Cell type: Rheaume et al.Nat Commun.25, Retina
Species: Mus musculus
Database: CellMarker 2.0
Cell Ontology: CL:0000740
Papers: Single cell transcriptome profiling of retinal ganglion cells identifies cellular subtypes. Nature communications 2018 (PMID 30018341)
Tissue: Retina
Condition: normal

Marker genes (35):
- Gldn (gliomedin): single-cell sequencing (PMID 30018341)
- Hap1 (huntingtin-associated protein 1): single-cell sequencing (PMID 30018341)
- Ifitm10 (interferon induced transmembrane protein 10): single-cell sequencing (PMID 30018341)
- Ankrd6 (ankyrin repeat domain 6): single-cell sequencing (PMID 30018341)
- Fbp2 (fructose bisphosphatase 2): single-cell sequencing (PMID 30018341)
- Tcf24 (transcription factor 24): single-cell sequencing (PMID 30018341)
- Cyp1b1 (cytochrome P450, family 1, subfamily b, polypeptide 1): single-cell sequencing (PMID 30018341)
- Tmem275 (transmembrane protein 275): single-cell sequencing (PMID 30018341)
- Nr4a3 (nuclear receptor subfamily 4, group A, member 3): single-cell sequencing (PMID 30018341)
- H19 (H19, imprinted maternally expressed transcript): single-cell sequencing (PMID 30018341)
- Plekha2 (pleckstrin homology domain containing A2): single-cell sequencing (PMID 30018341)
- Trpc7 (transient receptor potential cation channel, subfamily C, member 7): single-cell sequencing (PMID 30018341)
- Prss34 (serine protease 34): single-cell sequencing (PMID 30018341)
- Wnt4 (WNT family member 4): single-cell sequencing (PMID 30018341)
- Xylt1 (xylosyltransferase 1): single-cell sequencing (PMID 30018341)
- Prm1 (protamine 1): single-cell sequencing (PMID 30018341)
- Aldh1a1 (aldehyde dehydrogenase family 1, subfamily A1): single-cell sequencing (PMID 30018341)
- Baiap3 (BAI1-associated protein 3): single-cell sequencing (PMID 30018341)
- Gsta4 (glutathione S-transferase, alpha 4): single-cell sequencing (PMID 30018341)
- Gna14 (guanine nucleotide binding protein, alpha 14): single-cell sequencing (PMID 30018341)
- Foxo1 (forkhead box O1): single-cell sequencing (PMID 30018341)
- Chodl (chondrolectin): single-cell sequencing (PMID 30018341)
- Xlr (X-linked lymphocyte-regulated): single-cell sequencing (PMID 30018341)
- Igf2 (insulin-like growth factor 2): single-cell sequencing (PMID 30018341)
- Rasgrp1 (RAS guanyl releasing protein 1): single-cell sequencing (PMID 30018341)
- Trabd2b (TraB domain containing 2B): single-cell sequencing (PMID 30018341)
- Angptl2 (angiopoietin-like 2): single-cell sequencing (PMID 30018341)
- Prr33 (proline rich 33): single-cell sequencing (PMID 30018341)
- C1ql1 (complement component 1, q subcomponent-like 1): single-cell sequencing (PMID 30018341)
- Fgf14 (fibroblast growth factor 14): single-cell sequencing (PMID 30018341)
- Nppa (natriuretic peptide type A): single-cell sequencing (PMID 30018341)
- Aebp1 (AE binding protein 1): single-cell sequencing (PMID 30018341)
- Lbhd2 (LBH domain containing 2): single-cell sequencing (PMID 30018341)
- Rerg (RAS-like, estrogen-regulated, growth-inhibitor): single-cell sequencing (PMID 30018341)
- Map3k6 (mitogen-activated protein kinase kinase kinase 6): single-cell sequencing (PMID 30018341)
